Drosophila lutescens: curated Gene Ontology annotations
Source: UniProt-GOA
Evidence codes: ISS sequence or structural similarity

meiotic metaphase chromosome alignment (biological process, GO:0051311)
- Spc25 (Kinetochore protein Spc25): involved in, ISS PMID:17333235

meiotic spindle organization (biological process, GO:0000212)
- Spc25: involved in, ISS PMID:17333235

mitotic metaphase chromosome alignment (biological process, GO:0007080)
- Spc25: involved in, ISS PMID:17534428

Ndc80 complex (cellular component, GO:0031262)
- Spc25: part of, ISS; part of, ISS PMID:17333235

nucleus (cellular component, GO:0005634)
- Spc25: located in, ISS
